Gene set: octopamine signaling pathway (GO:0071927)
Species: Drosophila melanogaster
Database: FlyEnrichr library GO Biological Process GeneRIF Predicted zscore
Set type: genes predicted for the term from their co-expression with genes already linked to it

Genes (123):
2mit, 5-HT1A, 5-HT2B, Ace, Actbeta, Ae2, AGO1, Alk, alphaSnap, aPKC, Aplip1, Appl, AstC-R1, Atpalpha, bchs, beat-Ia, Blimp-1, brp, Cadps, CaMKII, CASK, Cds, chn, cmpy, comt,
Cow, cpo, cpx, Csas, csw, Dap160, dlg1, dnc, Dop1R1, Dop1R2, Drep3, Dscam2, eIF4EHP, Eip75B, elav, ewg, ey, FMRFaR, fred, futsch, fwe, Galphao, Gfrl, Ggamma1, Hs3st-A,
Hs3st-B, inaE, jeb, lap, Lar, Lis-1, List, Lrp4, mei-P26, mGluR, miple1, Nep3, Nf1, Nlg2, Nlg3, Nrx-1, nSyb, nwk, Oamb, Octalpha2R, pan, Pde6, pHCl-1, Pka-C1, Plc21C,
pre-mod(mdg4)-AD, ps, Pur-alpha, Pvf3, Rab3, RabX4, Rbfox1, Rbp, rdgB, rg, Rh7, RhoGAPp190, rk, robo3, rut, Schip1, Sema1a, Sema2b, Sh, shakB, Shal, shi, side, Sik2, slgA,
Snap25, sNPF, sns, sr, stmA, Sxl, Syn, Syt1, Syt4, Tace, tau, Ten-a, ths, TkR86C, TkR99D, Tob, tow, toy, Tusp, unc-104, unc-13, wit, Zyx
